Gene set: mapk8
Organism: Homo sapiens
Source: Harmonizome dataset GeneRIF Biological Term Annotations
Set type: biological term
Association: gene-biological term associations from literature-supported statements describing functions of genes
Measurement: association by literature curation
mitogen-activated protein kinase 8. The protein encoded by this gene is a member of the MAP kinase family. MAP kinases act as an integration point for multiple biochemical signals, and are involved in a wide variety of cellular processes such as proliferation, differentiation, transcription regulation and development. This kinase is activated by various cell stimuli, and targets specific transcription factors, and thus mediates immediate-early gene expression in response to cell stimuli. The activation of this kinase by tumor-necrosis factor alpha (TNF-alpha) is found to be required for TNF-alpha induced apoptosis. This kinase is also involved in UV radiation induced apoptosis, which is thought to be related to cytochrom c-mediated cell death pathway. Studies of the mouse counterpart of this gene suggested that this kinase play a key role in T cell proliferation, apoptosis and differentiation. Five alternatively spliced transcript variants encoding distinct isoforms have been reported. [provided by RefSeq, Jun 2013] (NCBI Entrez Gene Database, 5599)

Genes (4):
- MAPK8 (mitogen-activated protein kinase 8)
- TRAF2 (TNF receptor associated factor 2)
- RIPK1 (receptor interacting serine/threonine kinase 1)
- TFAP2A (transcription factor AP-2 alpha)
